Gene list: Acute myeloid leukemia with NPM1 somatic mutations ORPHA:402026
Species: Homo sapiens
Database: Enrichr library Orphanet Augmented 2021
Set type: genes associated with a disease
Resource: http://www.orphadata.org/

Genes (101):
- ABCE1 (ATP binding cassette subfamily E member 1)
- ACTL6A (actin like 6A)
- ARHGAP11A (Rho GTPase activating protein 11A)
- BRIX1 (biogenesis of ribosomes BRX1)
- BUB1 (BUB1 mitotic checkpoint serine/threonine kinase)
- BUB1B (BUB1 mitotic checkpoint serine/threonine kinase B)
- C1QBP (complement C1q binding protein)
- CCNA2 (cyclin A2)
- CCNB1 (cyclin B1)
- CCT2 (chaperonin containing TCP1 subunit 2)
- CCT3 (chaperonin containing TCP1 subunit 3)
- CCT4 (chaperonin containing TCP1 subunit 4)
- CCT5 (chaperonin containing TCP1 subunit 5)
- CCT6A (chaperonin containing TCP1 subunit 6A)
- CCT8 (chaperonin containing TCP1 subunit 8)
- CDC25A (cell division cycle 25A)
- CDC6 (cell division cycle 6)
- CDCA2 (cell division cycle associated 2)
- CDK1 (cyclin dependent kinase 1)
- CENPH (centromere protein H)
- CEP55 (centrosomal protein 55)
- CHEK1 (checkpoint kinase 1)
- CIP2A (cellular inhibitor of PP2A)
- CKS1B (CDC28 protein kinase regulatory subunit 1B)
- CKS2 (CDC28 protein kinase regulatory subunit 2)
- CSE1L (chromosome segregation 1 like)
- DCAF13 (DDB1 and CUL4 associated factor 13)
- DDX21 (DExD-box helicase 21)
- DEPDC1B (DEP domain containing 1B)
- DKC1 (dyskerin pseudouridine synthase 1)
- DSCC1 (DNA replication and sister chromatid cohesion 1)
- DTL (denticleless E3 ubiquitin protein ligase adapter)
- EIF3E (eukaryotic translation initiation factor 3 subunit E)
- EIF3M (eukaryotic translation initiation factor 3 subunit M)
- EXO1 (exonuclease 1)
- FANCI (FA complementation group I)
- GART (phosphoribosylglycinamide formyltransferase, phosphoribosylglycinamide synthetase, phosphoribosylaminoimidazole synthetase)
- GMNN (geminin DNA replication inhibitor)
- GNL3 (G protein nucleolar 3)
- GTPBP4 (GTP binding protein 4)
- HMMR (hyaluronan mediated motility receptor)
- HNRNPA1 (heterogeneous nuclear ribonucleoprotein A1)
- HSP90AB1 (heat shock protein 90 alpha family class B member 1)
- HSPA9 (heat shock protein family A (Hsp70) member 9)
- HSPD1 (heat shock protein family D (Hsp60) member 1)
- ILF2 (interleukin enhancer binding factor 2)
- KIF11 (kinesin family member 11)
- KPNA2 (karyopherin subunit alpha 2)
- MAD2L1 (mitotic arrest deficient 2 like 1)
- MCM3 (minichromosome maintenance complex component 3)
- MCM4 (minichromosome maintenance complex component 4)
- METAP2 (methionyl aminopeptidase 2)
- MIS18A (MIS18 kinetochore protein A)
- MND1 (meiotic nuclear divisions 1)
- MRPL3 (mitochondrial ribosomal protein L3)
- NCAPG (non-SMC condensin I complex subunit G)
- NDC1 (NDC1 transmembrane nucleoporin)
- NOL11 (nucleolar protein 11)
- NOLC1 (nucleolar and coiled-body phosphoprotein 1)
- NOP58 (NOP58 ribonucleoprotein)
- NPM1 (nucleophosmin 1)
- NUCLEOLIN (nucleolin multifunctional protein)
- NUF2 (NUF2 component of NDC80 kinetochore complex)
- OLA1 (Obg like ATPase 1)
- PA2G4 (proliferation-associated 2G4)
- PAICS (phosphoribosylaminoimidazole carboxylase and phosphoribosylaminoimidazolesuccinocarboxamide synthase)
- PCNA (proliferating cell nuclear antigen)
- PLK4 (polo like kinase 4)
- PPAT (phosphoribosyl pyrophosphate amidotransferase)
- PPIA (peptidylprolyl isomerase A)
- PSMG1 (proteasome assembly chaperone 1)
- PTTG1 (PTTG1 regulator of sister chromatid separation, securin)
- PUS7 (pseudouridine synthase 7)
- RAD51AP1 (RAD51 associated protein 1)
- RAN (RAN, member RAS oncogene family)
- RANBP1 (RAN binding protein 1)
- RARS1 (arginyl-tRNA synthetase 1)
- RCC1 (regulator of chromosome condensation 1)
- RFC3 (replication factor C subunit 3)
- RFC4 (replication factor C subunit 4)
- RPF2 (ribosome production factor 2 homolog)
- RRM1 (ribonucleotide reductase catalytic subunit M1)
- SAAL1 (serum amyloid A like 1)
- SERBP1 (SERPINE1 mRNA binding protein 1)
- SET (SET nuclear proto-oncogene)
- SNRPE (small nuclear ribonucleoprotein polypeptide E)
- SPDL1 (spindle apparatus coiled-coil protein 1)
- SSRP1 (structure specific recognition protein 1)
- SUPT16H (SPT16 homolog, facilitates chromatin remodeling subunit)
- TARS1 (threonyl-tRNA synthetase 1)
- TCP1 (t-complex 1)
- TOP2A (DNA topoisomerase II alpha)
- TSR1 (TSR1 ribosome maturation factor)
- TTK (TTK protein kinase)
- UBE2T (ubiquitin conjugating enzyme E2 T)
- WDHD1 (WD repeat and HMG-box DNA binding protein 1)
- WDR43 (WD repeat domain 43)
- XRCC5 (X-ray repair cross complementing 5)
- XRCC6 (X-ray repair cross complementing 6)
- ZWILCH (zwilch kinetochore protein)
- ZWINT (ZW10 interacting kinetochore protein)
